YAO SYNDROME
Rattus norvegicus, Rat Genome Database disease ontology annotations

An autoinflammatory disease characterized by periodic fever, dermatitis, arthritis, and swelling of the distal extremities, as well as gastrointestinal and sicca-like symptoms.

Identifier: DOID:9004527
Synonyms: YAOS
Parent terms: is a syndrome; is a Hereditary Autoinflammatory Diseases
Evidence codes: ISO sequence orthology

Genes annotated directly (1):
- Nod2 (nucleotide-binding oligomerization domain containing 2): ISO from OMIM; ISO from ClinVar PMID:11385576
